DENND11 (Homo sapiens): relations recorded in curated interaction databases

DENND11 interacts with CSTL1 (BioGRID) [PMID 33961781]; DKKL1 (IntAct/BioGRID) [PMID 28514442, 33961781]; DNAJA2 (BioGRID) [PMID 33961781]; DYRK1A (BioGRID) [PMID 36736316]; EFNB3 (IntAct/BioGRID) [PMID 28514442, 33961781]; FAM174A (BioGRID) [PMID 33961781]; GZMH (BioGRID) [PMID 33961781]; HCST (BioGRID) [PMID 33961781]; HS2ST1 (BioGRID) [PMID 33961781]; KLK11 (IntAct/BioGRID) [PMID 26186194, 28514442, 33961781]; KLK15 (BioGRID) [PMID 33961781]; KLK5 (IntAct/BioGRID) [PMID 26186194, 28514442, 33961781]; LAGE3 (BioGRID) [PMID 33961781]; SETBP1 (BioGRID) [PMID 25416956]; TGOLN2 (IntAct/BioGRID) [PMID 26186194, 28514442, 33961781]; TRIM25 (BioGRID) [PMID 29117863]; VPS35 (IntAct) [PMID 24980502].